Mannosidases
Homo sapiens, HGNC gene groups

Mannosidase is an enzyme which hydrolyzes mannose.

Identifier: HGNC group 1191
Parent terms: subgroup of Glycoside hydrolase family
Child terms with annotated genes: Mannosidases type alpha (14); Mannosidases type beta (MANBA) (2)

Mannosidases type alpha (14):
- MAN2A1 (mannosidase alpha class 2A member 1)
- MAN1C1 (mannosidase alpha class 1C member 1)
- MANEA (mannosidase endo-alpha)
- MAN1A2 (mannosidase alpha class 1A member 2)
- MAN2C1 (mannosidase alpha class 2C member 1)
- EDEM2 (ER degradation enhancing alpha-mannosidase like protein 2)
- MAN1B1 (mannosidase alpha class 1B member 1)
- MAN2B2 (mannosidase alpha class 2B member 2)
- EDEM3 (ER degradation enhancing alpha-mannosidase like protein 3)
- MAN2A2 (mannosidase alpha class 2A member 2)
- MAN2B1 (mannosidase alpha class 2B member 1)
- EDEM1 (ER degradation enhancing alpha-mannosidase like protein 1)
- MAN1A1 (mannosidase alpha class 1A member 1)
- MANEAL (mannosidase endo-alpha like)

Mannosidases type beta (MANBA) (2):
- MANBA (mannosidase beta)
- MANBAL (mannosidase beta like)
